Relations of Homo sapiens ATP2B3 in curated interaction databases, through Pathway Commons

ATP2B3 interacts with ADAM7 (BioGRID) [PMID 33961781]; AGK (BioGRID) [PMID 28712724]; AGTR1 (IntAct/BioGRID) [PMID 26186194, 28514442, 33961781]; ATP2B1 (BioGRID) [PMID 35271311]; ATP2B2 (IntAct/BioGRID) [PMID 28514442, 33961781]; AVPR2 (BioGRID) [PMID 33961781]; BIRC3 (BioGRID) [PMID 30948266]; BSG (BioGRID) [PMID 33961781]; C17orf78 (BioGRID) [PMID 33961781]; C3AR1 (IntAct/BioGRID) [PMID 28514442, 33961781]; C3orf18 (BioGRID) [PMID 33961781]; C5AR1 (BioGRID) [PMID 33961781]; CALM1 (BioGRID) [PMID 33961781]; CALM2 (BioGRID) [PMID 33961781]; CALM3 (BioGRID) [PMID 33961781]; CALML3 (BioGRID) [PMID 33961781]; CANX (BioGRID) [PMID 26344197]; CD1B (IntAct/BioGRID) [PMID 26186194, 28514442, 33961781]; CD226 (BioGRID) [PMID 33961781]; CD27 (IntAct/BioGRID) [PMID 26186194, 28514442, 33961781]; CLEC4A (BioGRID) [PMID 33961781]; CLGN (BioGRID) [PMID 26344197]; CSGALNACT1 (IntAct/BioGRID) [PMID 26186194, 28514442, 33961781]; CTDSP2 (IntAct/BioGRID) [PMID 26186194, 28514442, 33961781]; CXCR4 (BioGRID) [PMID 33961781].
ATP2B3 interacts with CYP2B6 (IntAct/BioGRID) [PMID 28514442, 33961781]; DGCR2 (BioGRID) [PMID 33961781]; DGUOK (IntAct/BioGRID) [PMID 26186194, 28514442, 33961781]; ENTPD7 (BioGRID) [PMID 33961781]; FAF2 (BioGRID) [PMID 26389662]; FAM174A (BioGRID) [PMID 33961781]; FOXR1 (IntAct/BioGRID) [PMID 25609649]; FPR2 (IntAct/BioGRID) [PMID 28514442, 33961781]; GALNT6 (IntAct/BioGRID) [PMID 28514442, 33961781]; GCGR (BioGRID) [PMID 33961781]; GPM6A (BioGRID) [PMID 33961781]; H2AC4 (IntAct/BioGRID) [PMID 30021884]; H2AC8 (IntAct/BioGRID) [PMID 30021884]; H2BC21 (IntAct/BioGRID) [PMID 30021884]; H2BC9 (IntAct/BioGRID) [PMID 30021884]; HCRTR2 (BioGRID) [PMID 33961781]; HM13 (BioGRID) [PMID 26344197]; HSD17B6 (IntAct/BioGRID) [PMID 26186194, 28514442, 33961781]; HTR2C (IntAct/BioGRID) [PMID 28298427]; IFT27 (BioGRID) [PMID 33961781]; IL2RA (BioGRID) [PMID 33961781]; IPPK (IntAct/BioGRID) [PMID 28514442, 33961781]; KIF23 (BioGRID) [PMID 31586073]; LGALS8 (IntAct/BioGRID) [PMID 26186194, 28514442, 33961781]; LGALS9B (BioGRID) [PMID 33961781].
ATP2B3 interacts with LGR4 (BioGRID) [PMID 24639526]; LILRB4 (IntAct/BioGRID) [PMID 28514442, 33961781]; LRRC55 (BioGRID) [PMID 33961781]; MT-CO2 (BioGRID) [PMID 26344197]; NIPAL1 (BioGRID) [PMID 33961781]; NPTN (BioGRID) [PMID 33961781]; NR3C1 (BioGRID) [PMID 31182584]; OPALIN (BioGRID) [PMID 33961781]; OPRL1 (BioGRID) [PMID 33961781]; OR13J1 (BioGRID) [PMID 33961781]; P2RY2 (BioGRID) [PMID 33961781]; P2RY8 (IntAct/BioGRID) [PMID 26186194, 28514442, 33961781]; PNPLA4 (IntAct/BioGRID) [PMID 26186194, 28514442, 33961781]; PRKAG1 (IntAct/BioGRID) [PMID 26186194, 28514442, 33961781]; PRKN (BioGRID) [PMID 24244333]; PTGFR (IntAct/BioGRID) [PMID 26186194, 28514442, 33961781]; RANBP6 (IntAct/BioGRID) [PMID 28514442, 33961781]; RNF43 (BioGRID) [PMID 34702444]; S1PR1 (IntAct/BioGRID) [PMID 28514442]; SLAMF1 (BioGRID) [PMID 26186194, 33961781]; SLC19A1 (BioGRID) [PMID 33961781]; SLC26A4 (BioGRID) [PMID 33961781]; TERF2 (BioGRID) [PMID 20811636]; TMEM59 (BioGRID) [PMID 33961781]; TNFRSF13C (BioGRID) [PMID 33961781].
ATP2B3 interacts with TPST2 (BioGRID) [PMID 33961781]; TRIM67 (BioGRID) [PMID 36215168]; TSPAN5 (IntAct/BioGRID) [PMID 26186194, 28514442, 33961781]; TXNDC15 (IntAct/BioGRID) [PMID 26186194, 28514442, 33961781]; UBE2N (BioGRID) [PMID 26344197]; VCAM1 (BioGRID) [PMID 33961781]; YWHAE (IntAct) [PMID 18029012].